frontotemporal dementia and/or amyotrophic lateral sclerosis 3
Homo sapiens, GenCC gene-disease validity submissions

Identifier: MONDO:0014640

Genes (1):
- SQSTM1 (sequestosome 1): moderate (autosomal dominant, ClinGen) PMID:14762676 PMID:19765191; strong (autosomal dominant, Genomics England PanelApp); strong (autosomal dominant, Labcorp Genetics (formerly Invitae)) PMID:22084127 PMID:22972638
